Organism: Bacillus subtilis 168
Source: iModulonDB, dataset nicolas
Method: independent component analysis of an RNA expression compendium
Expression variance explained: 0.95%

Member genes:
- S1447 (new_3823159_3823531_c): 3'UTR of narI
- narI (BSU_37250): nitrate reductase (gamma subunit) [Energy production and conversion]
- narJ (BSU_37260): chaperone for the nitrate reductase (protein J) [Energy production and conversion]
- narH (BSU_37270): nitrate reductase (beta subunit) [Energy production and conversion]
- narG (BSU_37280): nitrate reductase (alpha subunit) [Energy production and conversion]
- S1448 (new_3830002_3830131_c): intergenic region
- arfM (BSU_37290): unknown
- ywiC (BSU_37300): unknown [Function unknown]
- narK (BSU_37320): nitrite extrusion protein

iModulon: Fnr – Nitrate Respiration iModulon
Regulator: Fnr  and  SigA
Function: Nitrate respiration and nitrite extrusion
Category: Oxygen Limitation
Overlap with the known regulon: precision 89%, recall 89%
